# HS683

Organism: Homo sapiens
Source: Harmonizome dataset Achilles Cell Line Gene Essentiality Profiles
Set type: cell line
Association: gene-cell line associations by sensitivity of cell line to gene knockdown
Measurement: relative cell proliferation

Human brain glioma cell line. Hs 683 was isolated from explant cultures of a glioma taken from the left temporal lobe of a 76 year old male Caucasian. (BRENDA Tissue and Enzyme Source Ontology, BTO_0002139)

Increased fitness (295):
PLRG1, OGDH, TRIM62, DHX38, MTNR1B, UQCRC1, PSMD7, RPS3A, MS4A2, PSMD11, PSMC3, CLTA, PGM1, RBX1, CPSF3, FKBP1A, ADAT3, ADK, PDHA1, ESM1, ZNF200, USP14, MAX, GAPDH, POLR2F,
SLC10A4, FBXL19, FIP1L1, TRRAP, FAF1, TLR4, RBM25, ACR, CCR8, RBM17, ENO1, HK2, CCNE2, CPE, MKRN3, ECEL1, ZNF236, COX4I1, LSM4, IFNA21, ABHD16B, RPA3, SCARA3, LTBP4, GTF2IRD1,
PCDHA11, CIC, HCCS, ISY1, RAN, USP5, ACVRL1, PSMB6, TRAT1, CYB5R3, ZNF207, UGCG, C17orf75, SLC26A1, SOS1, ARG1, NDUFA2, CTDSP1, TTLL1, PPP1R10, MYO3B, SLC25A33, MAP3K12, PSMA3, AURKB,
TIMM50, TYROBP, TXNL4A, PPFIBP1, SFPQ, GDPD2, SLC14A2, MGAT3, SLC12A2, ABCD3, IDH3G, PLA2G3, WFIKKN2, HSPA2, PSMC4, NDUFB3, ERP29, EIF4G1, USP2, S1PR2, SEC13, ATP1A2, AKAP10, MTMR12, PHACTR4,
SPRY4, RORA, PCDHA8, INTS4P2, OVOL1, SRRT, MCM2, OGFR, INTS4, RXFP4, ZBTB45, LOC100508408, CEBPD, PPP4C, ZCCHC3, BACH1, SLC6A4, PLPP2, CXCL6, DDX47, BRD1, NUP205, MFNG, NPHP4, NT5C2,
FDPS, ACTN4, CBFB, ACO1, SIRT2, CSF2RA, PMPCA, CIB4, PDK2, ACO2, CYP17A1, UBL4A, PRPF31, CXCL2, AQR, IVD, SMG6, ZNF479, MEX3B, TUBGCP3, KRT7, RASL10A, WNT9B, SPINK1, INTS4P1,
VTA1, FH, CD320, POLR2I, EMD, RBM10, DHH, ZNF711, GAPDHS, SRRM2, HNRNPL, EPHA8, EHMT1, TNFSF14, NUB1, ARPC1A, SLC16A14, DIO2, S100A3, RFC4, LSM1, SENP8, FCGR2B, KCNE4, HMMR,
RDH8, RPS11, TMED3, WBP11, KIF5B, UNC5C, INHBA, DNASE2B, APOH, RB1CC1, GPX6, S100A10, LIN52, RNASE8, PSMD1, NEDD8, RBM39, AKIP1, LOC93432, EXOSC8, RUVBL2, EIF2AK3, NEDD4, TRIM49, OR7A5,
MMP13, ACAT1, CRYBB2, B3GAT2, POLR2D, PTGIR, GDPD5, PSMA1, IDH3B, NRF1, NAT8, SIRT7, POFUT1, SEPTIN3, MOS, EBF1, CWF19L1, ARCN1, USPL1, NT5C1B-RDH14, BTF3P11, DDB1, CHD2, ZNF793, CDS1,
LONP1, KDM4C, DCHS1, SUPT5H, CYP27C1, ADH6, PHACTR1, RRAGC, HES4, NRL, CLASP1, RPS14, PLEKHG1, ZNF845, PRDX1, ZC3HAV1, RPS6KL1, ADPRHL1, HNRNPC, BCCIP, RABEP1, DCP1A, EEF2, BCL2L13, MXD4,
ATP12A, IL1RN, PARP14, SSRP1, VHLL, MMP28, SLC34A3, SPTLC2, RAB6B, CD72, ZNF45, STK32C, RPS4X, PRPF19, CHRFAM7A, SNRPD2, PGD, VCP, PTGDS, SRSF3, ZWILCH, ERH, EIF2B4, OC90, ABL2,
ID4, HUWE1, TUSC2, CYB561, LIMK2, CKAP5, ACOT4, GRIN3A, RPS13, PIGK, TAF2, BCAR3, PLXNA4, GDF10, HOXC5, CD36, CYP8B1, DIAPH2, ZNF239, SF3A2

Decreased fitness (216):
ADRB2, ZHX2, OR2B2, ANGPT2, CALML4, ABHD2, PPT1, HPR, ANP32E, TUSC3, MAP3K4, ADIPOR2, MUCL3, DGKB, TP73, SSX7, AP1G1, PRICKLE1, THNSL1, LPAR1, SERPINB12, ANXA8, SLC18A2, RNF112, PNLIP,
PTPRC, MYOC, POC1B-GALNT4, HIBCH, CRP, CXCL11, PCDHB5, KLHL9, RYBP, ORM2, PDF, ZNF620, NFE2L2, SNAPIN, A2ML1, RAB17, HRAS, SEMA7A, ERVW-1, HMGN2, IFNK, BCL7C, S100A4, HNRNPA2B1, GJA1,
PIP5KL1, P3H2, RCN1, INSR, SLC39A12, ROBO3, DPM1, CRK, ZEB2, RAB11FIP3, TCEAL1, BTNL3, HOXA6, CLNK, LALBA, ADAMTS3, GRK4, MTA3, IL6R, THBS3, MSL2, CHRD, NOD2, ALDH1A1, ST3GAL5,
HDAC7, ATXN10, PAN3, ALG1L2, MED17, CELF3, GLP1R, ENTPD5, GNPNAT1, GK2, DCLK3, TMED7-TICAM2, TESK2, ST8SIA1, FAT4, NSRP1, CRYAA, STRADA, PDCD1LG2, ZNF514, API5, F2, RNF168, SLC10A2, PLD6,
AMDHD2, RCSD1, ABHD11, USF2, GPR107, ZNF107, TMEM209, TRIM63, ZNF680, NUDT13, KCNH3, MAD1L1, AIFM3, CLASRP, ZNF707, ANXA8L1, AADAC, PLXNB1, TNFAIP8L2-SCNM1, AP3M2, IGFBP1, ALKBH7, S1PR5, ZNF282, MAP3K13,
NDUFB4, APOA5, RPS6KC1, CPAP, GNAQ, CD46, IL21, GNPAT, GAB1, INTS12, PGM3, NRDC, SRPK1, TFB1M, GSK3B, ZNF81, LIPH, CCL8, MAT2B, ZNF555, PAPOLG, SPRYD7, ECE1, EME1, LOC650157,
DPP8, CITED4, ADAMTS10, ZNF621, POU4F3, LOC100653162, PSEN2, OSR2, CYP3A43, QRFPR, COX7A1, PRSS55, WDSUB1, ALG1L1P, MTHFR, CCNI, ZNF48, LDLRAP1, OXSR1, CBX7, SNTB2, JUNB, PDCL, SSX2B, STYX,
MAST4, GH2, ITGA7, CYP2D6, CNDP2, FPGT, ELP1, SLCO1B7, HCRTR2, ACHE, OR13A1, ADARB2, ZNF37A, ZBTB26, ALG8, IL13, OTX2, PDCD4, B3GNT4, MAP3K2, MAP4K3, BAZ1A, ZFHX3, MNAT1, RAB19,
RASA2, DDB2, ZNF619, GALNT4, TEAD1, SCO2, ELP3, ABAT, CSNK1E, ETV7, TGFA, CEBPZ, RAD23A, ERI1, CXCL16, BNC2
